# GST N 3

Organism: Homo sapiens
Source: Enrichr library Pfam Domains 2019
Set type: genes whose proteins contain a domain or belong to a family
Resource: https://pfam.xfam.org/

Genes (10):
CLIC3 CLIC5 GDAP1 GDAP1L1 GSTO1 GSTO2 GSTT1 GSTT4 GSTZ1 PTGES2
